GO term: secretory granule lumen
Species: Gallus gallus
Database: Gene Ontology annotations
Description: The volume enclosed by the membrane of a secretory granule.
Identifier: GO:0034774
Parent terms: is a cytoplasmic vesicle lumen; part of secretory granule
Child terms with annotated genes: chromaffin granule lumen (1); dense core granule lumen (5)
Aspect: cellular component
Evidence codes: IEA electronic annotation; ISS sequence or structural similarity

Genes annotated directly (3):
- GRP (gastrin releasing peptide): located in, ISS
- PCSK1 (proprotein convertase subtilisin/kexin type 1): located in, IEA
- DBH (dopamine beta-hydroxylase): located in, IEA

Further genes annotated to more specific terms (5):
GHRL, IGF1, PDYN, PENK, VPS13A
